# Cytomegalovirus retinitis

Organism: Homo sapiens
Source: Enrichr library Rare Diseases AutoRIF Gene Lists
Set type: genes associated with a disease
Resource: https://amp.pharm.mssm.edu/geneshot/

Genes (159):
RET, HP, IL6, BAX, RELA, TTR, IL17C, PALM, CD28, FGFR2, CD69, CD2, SOCS3, FASLG, GALE, HLA-A, C3, TYK2, RP1, IL18, RHO, ATF4, EMB, NPL, TXNIP,
DAP, PDIA6, CXCR1, CASP1, MYC, CXCL12, CD22, CIC, PVR, GEM, CASR, ABO, GFAP, HLA-C, BAD, SOCS1, KIT, RPE, GZMB, TG, PAX2, CD27, HFE, CD68, IFNL4,
EBP, BCL2, IFNL3, PIK3CD, CCL2, POLK, FAS, CIT, ICAM1, CFLAR, SOCS5, PTGS2, FADD, FGFR1, POLE, C6, TIA1, NODAL, OMP, HMOX1, BCR, PIP, MSN, MARS1, PRKCA,
HLA-DRB1, IL12B, SRI, ACE, SRF, SNCG, FGF2, STAR, DOCK8, MYB, ERAS, CEP290, AHR, HJV, KCP, MARCO, HRC, GDNF, IL10, CD4, UBC, GAL, DDIT3, CXCR2, TAT,
REN, PNP, ERG, PIK3R1, C2, SDC1, AMN, MSC, TNF, DDC, FOS, POMC, CA2, TNFSF10, CPD, HAMP, ARC, PML, CD34, DROSHA, CHUK, SP1, CNTF, RPE65, GALT,
NOS2, VIP, CD14, PTH, THBS1, CD38, ATF6, TYMS, CASP3, CASP8, HLA-B, MIP, TNFRSF1A, CCR2, PTS, TAP1, CAST, FRY, TJP1, CFP, CCR3, C7, POR, GAN, FGF5,
MX2, ANG, HLA-DQB1, SCT, XIAP, MERTK, CCR5, STAT3, BID
